ANKH (Homo sapiens): relations recorded in MSigDB transcription factor motif sets

ANKH has its expression controlled by ATP12A; BPTF; CREB1; EGR1; EGR2; ELK1; FOXN1; LEF1.